Organism: Homo sapiens
Source: Harmonizome dataset GeneSigDB Published Gene Signatures
Set type: PubMedID
Association: gene-PubMedID associations by PubMedID of publication reporting gene signature
Measurement: association by data aggregation

Genes (23):
- ARC (activity regulated cytoskeleton associated protein)
- BMP10 (bone morphogenetic protein 10)
- CASP10 (caspase 10)
- COL6A1 (collagen type VI alpha 1 chain)
- ERCC2 (ERCC excision repair 2, TFIIH core complex helicase subunit)
- ESR2 (estrogen receptor 2)
- FHIT (fragile histidine triad diadenosine triphosphatase)
- GRIN2A (glutamate ionotropic receptor NMDA type subunit 2A)
- IGHMBP2 (immunoglobulin mu DNA binding protein 2)
- ING2 (inhibitor of growth family member 2)
- LLGL1 (LLGL scribble cell polarity complex component 1)
- MYO1C (myosin IC)
- NEURL1 (neuralized E3 ubiquitin protein ligase 1)
- NEUROD2 (neuronal differentiation 2)
- NF1 (neurofibromin 1)
- NTRK2 (neurotrophic receptor tyrosine kinase 2)
- PAX6 (paired box 6)
- PAX8 (paired box 8)
- SIM2 (SIM bHLH transcription factor 2)
- TGFB1 (transforming growth factor beta 1)
- TNFRSF25 (TNF receptor superfamily member 25)
- TP63 (tumor protein p63)
- XRCC2 (X-ray repair cross complementing 2)

Gene list: 15467746-Table2
Study: PMID:15467746
Link: http://genesigdb.org/genesigdb/signaturedetail.jsp?signatureId=15467746-Table2
